Organism: Homo sapiens
Source: miEAA, NPInter mature

microRNAs (3):
- hsa-miR-296-3p
- hsa-miR-330-3p
- hsa-miR-338-3p

microRNA set: NONHSAG024467
